MP_ABNORMAL_CEREBELLAR_MOLECULAR_LAYER
Mus musculus, MSigDB 2026.2.Mm, Mammalian Phenotype Ontology

any structural anomaly of the outermost layer of the cerebral cortex that contains the parallel fibers of the granule cells, interneurons such as stellate and basket cells, and the dendrites of the underlying Purkinje cells

Exact source: MP:0000889

Members (63):
- Cacna1g (calcium channel, voltage-dependent, T type, alpha 1G subunit)
- Psap (prosaposin)
- Aff1 (AF4/FMR2 family, member 1)
- Unc5c (unc-5 netrin receptor C)
- Rogdi (rogdi homolog)
- Skor2 (SKI family transcriptional corepressor 2)
- Cntnap1 (contactin associated protein-like 1)
- Wwox (WW domain-containing oxidoreductase)
- Myh10 (myosin, heavy polypeptide 10, non-muscle)
- Shank2 (SH3 and multiple ankyrin repeat domains 2)
- Nr1d1 (nuclear receptor subfamily 1, group D, member 1)
- Ccnd2 (cyclin D2)
- Acp2 (acid phosphatase 2, lysosomal)
- Mast1 (microtubule associated serine/threonine kinase 1)
- Atm (ataxia telangiectasia mutated)
- Ank3 (ankyrin 3, epithelial)
- Afg3l2 (AFG3-like AAA ATPase 2)
- Prkcg (protein kinase C, gamma)
- Pianp (PILR alpha associated neural protein)
- Gm2a (GM2 ganglioside activator protein)
- Grin2c (glutamate receptor, ionotropic, NMDA2C (epsilon 3))
- Klhl1 (kelch-like 1)
- Phyhipl (phytanoyl-CoA hydroxylase interacting protein-like)
- Car8
- Atp2b2 (ATPase, Ca++ transporting, plasma membrane 2)
- Pou1f1 (POU domain, class 1, transcription factor 1)
- Slc9a6 (solute carrier family 9 (sodium/hydrogen exchanger), member 6)
- Atp6v0a1 (ATPase, H+ transporting, lysosomal V0 subunit A1)
- Cntn1 (contactin 1)
- Gas1 (growth arrest specific 1)
- Thrb (thyroid hormone receptor beta)
- Rora (RAR-related orphan receptor alpha)
- Bicd2 (BICD cargo adaptor 2)
- Susd4 (sushi domain containing 4)
- Ip6k3 (inositol hexaphosphate kinase 3)
- Cdkn2c (cyclin dependent kinase inhibitor 2C)
- Slc9a1 (solute carrier family 9 (sodium/hydrogen exchanger), member 1)
- Sptbn2 (spectrin beta, non-erythrocytic 2)
- Ccr10 (C-C motif chemokine receptor 10)
- Mapk8ip2 (mitogen-activated protein kinase 8 interacting protein 2)
- Casp3 (caspase 3)
- Grid2 (glutamate receptor, ionotropic, delta 2)
- Tubb4a (tubulin, beta 4A class IVA)
- Slc25a46 (solute carrier family 25, member 46)
- Plxna2 (plexin A2)
- Prnp (prion protein)
- Il1rapl1 (interleukin 1 receptor accessory protein-like 1)
- Arsa (arylsulfatase A)
- Agtpbp1 (ATP/GTP binding protein 1)
- Pura (purine rich element binding protein A)
- Neurod4 (neurogenic differentiation 4)
- Nfia (nuclear factor I/A)
- Gpr37l1 (G protein-coupled receptor 37-like 1)
- Foxp2 (forkhead box P2)
- Map1a (microtubule-associated protein 1 A)
- Gnptab (N-acetylglucosamine-1-phosphate transferase, alpha and beta subunits)
- Bmi1 (Bmi1 proto-oncogene, polycomb ring finger)
- Ptch1 (patched 1)
- Cacna1a (calcium channel, voltage-dependent, P/Q type, alpha 1A subunit)
- Kcnj6 (potassium inwardly-rectifying channel, subfamily J, member 6)
- Cend1 (cell cycle exit and neuronal differentiation 1)
- Cdk5r1 (cyclin dependent kinase 5, regulatory subunit 1)
- Fbxo41 (F-box protein 41)
